Disease: Parkinson Disease
Organism: Homo sapiens
Source: DisGeNET, all sources
Class: Disease or Syndrome
UMLS: C0030567

Score 0.3 or more (92):
- SNCA (synuclein alpha)
- DDC (dopa decarboxylase)
- DRD2 (dopamine receptor D2)
- MAOB (monoamine oxidase B)
- PRKN (parkin RBR E3 ubiquitin protein ligase)
- SLC18A2 (solute carrier family 18 member A2)
- TH (tyrosine hydroxylase)
- PARK7 (Parkinsonism associated deglycase)
- ATP13A2 (ATPase cation transporting 13A2)
- PINK1 (PTEN induced kinase 1)
- DRD1 (dopamine receptor D1)
- IGF1R (insulin like growth factor 1 receptor)
- BST1 (bone marrow stromal cell antigen 1)
- GAK (cyclin G associated kinase)
- GBA1 (glucosylceramidase beta 1)
- MAPT (microtubule associated protein tau)
- LRRK2 (leucine rich repeat kinase 2)
- HLA-DRA (major histocompatibility complex, class II, DR alpha)
- BDNF (brain derived neurotrophic factor)
- CP (ceruloplasmin)
- CYP2D6 (cytochrome P450 family 2 subfamily D member 6 (gene/pseudogene))
- GDNF (glial cell derived neurotrophic factor)
- GFAP (glial fibrillary acidic protein)
- GSTM1 (glutathione S-transferase mu 1)
- HFE (homeostatic iron regulator)
- HMOX1 (heme oxygenase 1)
- HSPA9 (heat shock protein family A (Hsp70) member 9)
- IL6 (interleukin 6)
- MAOA (monoamine oxidase A)
- MTHFR (methylenetetrahydrofolate reductase)
- NOS1 (nitric oxide synthase 1)
- ABCB1 (ATP binding cassette subfamily B member 1)
- SLC6A3 (solute carrier family 6 member 3)
- SOD1 (superoxide dismutase 1)
- SOD2 (superoxide dismutase 2)
- TNF (tumor necrosis factor)
- DNM1L (dynamin 1L)
- PPARGC1A (PPARG coactivator 1 alpha)
- TMEM230 (transmembrane protein 230)
- VPS35 (VPS35 retromer complex component)
- PARK16 (Parkinson disease 16 (susceptibility))
- GSTP1 (glutathione S-transferase pi 1)
- DDIT4 (DNA damage inducible transcript 4)
- CYP2E1 (cytochrome P450 family 2 subfamily E member 1)
- MAP3K5 (mitogen-activated protein kinase kinase kinase 5)
- NGF (nerve growth factor)
- AIF1 (allograft inflammatory factor 1)
- NQO1 (NAD(P)H quinone dehydrogenase 1)
- GSTA4 (glutathione S-transferase alpha 4)
- IGF2 (insulin like growth factor 2)
- TRPM2 (transient receptor potential cation channel subfamily M member 2)
- HLA-DRB5 (major histocompatibility complex, class II, DR beta 5)
- IGF2R (insulin like growth factor 2 receptor)
- INS (insulin)
- ENO2 (enolase 2)
- FBP1 (fructose-bisphosphatase 1)
- FCER2 (Fc epsilon receptor II)
- GPX1 (glutathione peroxidase 1)
- HGF (hepatocyte growth factor)
- HSPA1A (heat shock protein family A (Hsp70) member 1A)
- INSR (insulin receptor)
- MAG (myelin associated glycoprotein)
- MTA1 (metastasis associated 1)
- BAG5 (BAG cochaperone 5)
- TCL1B (TCL1 family AKT coactivator B)
- MIR181C (microRNA 181c)
- ADARB2 (adenosine deaminase RNA specific B2 (inactive))
- COL19A1 (collagen type XIX alpha 1 chain)
- EDN1 (endothelin 1)
- FGB (fibrinogen beta chain)
- GSK3B (glycogen synthase kinase 3 beta)
- HBG1 (hemoglobin subunit gamma 1)
- HSPA4 (heat shock protein family A (Hsp70) member 4)
- HSPA8 (heat shock protein family A (Hsp70) member 8)
- IL1B (interleukin 1 beta)
- KCNJ4 (potassium inwardly rectifying channel subfamily J member 4)
- MAP2 (microtubule associated protein 2)
- CEACAM6 (CEA cell adhesion molecule 6)
- NR4A2 (nuclear receptor subfamily 4 group A member 2)
- PITX3 (paired like homeodomain 3)
- NECTIN2 (nectin cell adhesion molecule 2)
- RPL6 (ribosomal protein L6)
- RPL23A (ribosomal protein L23a)
- RPS8 (ribosomal protein S8)
- TALDO1 (transaldolase 1)
- TFAM (transcription factor A, mitochondrial)
- RPL14 (ribosomal protein L14)
- CNTNAP2 (contactin associated protein 2)
- NCAPG2 (non-SMC condensin II complex subunit G2)
- SLC30A10 (solute carrier family 30 member 10)
- SLC2A14 (solute carrier family 2 member 14)
- DRAXIN (dorsal inhibitory axon guidance protein)

Score 0.1 to 0.3 (267):
SPR OPTN TWNK GRK5 HTR1A PENK GDF5 ATG7 ABL1 ADH7 DLG4 PPP1R9B GRK6 HSF1 HSPD1 LEP MT-ND3 PTN ADCY5 GRK2 GRK3 APOE FASLG COX10 CCN2
DBN1 DLG1 GCH1 RIT2 FEZ1 ARPC3 STK39 RRN3 GJC2 HCN3 LAMP3 SLC41A1 MCCC1 CCDC62 DGKQ GPNMB VPS13C TMEM175 STH HLA-DRB1 CTSB SREBF1 SIPA1L2 HIP1R NUCKS1
BCKDK RAI1 MAPT-AS1 DLG2 ITPKB LMNA NSF PAM RREB1 SH3GL2 TPM1 ITGA8 LHFPL2 INPP5F MMRN1 BIN3 TCEANC2 KANSL1 FAM47E FAM47E-STBD1 NAT2 ACHE ADORA2A AKT1 ALDH1A1
ALDH2 APP BCHE BCL2 CA8 CASP3 CDH8 CDK5 CHM CNTN1 COL5A2 COL13A1 COMT CRHR1 CRK CRP MAPK14 CSF2 CTSD CYP17A1 BRINP1 DBH ACE DRD3 EEF1A2
EIF4G1 ESR1 FMR1 MTOR FYN GABPA GAPDH GBA1LP GCG GLP1R GPR37 GRN GRIN2B GRM5 GSTT1 HTT IGF1 IGFALS IL1A IL10 ITIH1 LAMC2 LRP2 LY6E ATXN3
MPZ MX2 NEFL NFE2L2 NOS2 NRTN PAFAH1B1 PARK3 PIK3CA PIK3CB PIK3CD PIK3CG POLG PON1 PREP MAPK1 PRNP PTEN PTGS2 RET ATXN2 SCN2A CCL2 SMPD1 SNCB
SNCG THY1 TLR4 TP53 TPO UCHL1 VDR VEGFA WNT3 YWHAE ZNF165 ZP3 MANF AIMP2 BAP1 PLA2G6 GPR65 GBF1 SQSTM1 RAB29 GRAP2 MAP4K4 SNCAIP ZNF646 TBC1D5
CTIF PLEKHM1 FRY TNK2 MPHOSPH6 AHSA1 CIT SIRT2 TBC1D9 SYT11 MCF2L SYNM SIRT1 TARDBP SF3B1 SMUG1 FBXO7 RNF19A GIGYF2 POLDIP2 FGF20 HPGDS HTRA2 REM1 CTNNA3
CHCHD2 IP6K2 SYT17 DCUN1D1 TREM2 TET2 CNNM2 WBP1L PLPPR1 PIP4P2 SLC50A1 PDSS2 DNAJC1 MUL1 CCDC82 RABEP2 KCNIP4 CAB39L LINGO1 SLC45A3 NDUFAF2 ADAMTSL1 TPTE2 SLC2A13 NLRP3
RAB39B AGAP1 BORCS7 KLHDC1 SLCO6A1 LINC02210 PM20D1 CNKSR3 CBLL2 TMEM229B MDGA2 SPPL2C SPTSSB PARK10 ASXL1 C9orf72 RPA2P1 PRSS53 TMC3 MCIDAS TMPRSS9 GSTK1 TPTE2P6 LINC01121 UNC13C
TYW1B CDNF DPY19L2P3 CASC16 SNCA-AS1 ZSCAN16-AS1 CCNT2-AS1 MAPT-IT1 BORCS7-ASMT DSCAS TMC3-AS1 LINC02224 LINC02210-CRHR1 LINC02471 LINC02451 LRRK2-DT LOC107987479

Score below 0.1, mostly text-mined (1717):
PARP1 CRMP1 FUS GAD1 HCRT IFNG CXCL8 SLC11A2 P2RX7 PPARG REG1A SLC6A4 UTRN ULK1 DENR DNAJC13 DAPK2 MIR133B CALB1 CTNNB1 CYP1A2 ESR2 HIF1A HNMT LAMP2
MC1R PAEP TYR APLN USP24 LRRK1 EHMT1 ACMSD SERPINA3 ACTB ADRB2 ANG TSPO CASP9 CAT SCARB2 CHRNA4 CNR1 CNR2 DECR1 DYRK1A GIP GRIN2A GTF2H1 UBE2K
HSP90AA1 DNAJB1 LMX1A PSPN ROS1 S100B SLC1A2 TAC1 TGFB1 TLR2 SYNJ1 KHDRBS1 PDE10A LILRB1 TPPP SIRT3 NUP62 DCTN4 RMDN3 ZGLP1 LINC01672 AGER CAV1 CRYZ CYBB
GRM4 HMGB1 HTR2A IL17A LMX1B MEF2D MPO MSMB MAPK8 PSPH SLC6A2 STXBP3 CXCR4 RIDA STX1B BPIFA2 ACTG1 ACTG2 AQP4 CCK CST3 CYP1A1 DRD4 GLA GSTM2
AGFG1 MMP9 MT-CO2 NQO2 NNMT NTF3 NTS REST RPS27A STAT3 TBP UBC TFEB BECN1 SUCLA2 FHL5 CLOCK DNAJC6 MFN2 SIGMAR1 TOMM40 ACOT7 CHMP2B RMDN1 SYBU
PPP1R2C GSTO2 NMS RMDN2 ZFPM1 ACTBL2 CHCHD10 MIR221 MIR34B POTEKP MIR433 POTEM CCR2 A2M ADCYAP1 APOA1 ATF4 CREB1 CUX1 CYP2D7 DMRT1 ELAVL4 ELK3 EPHB1 FABP3
PTK2B FGF2 FKBP1A GLRX HP HSPA5 IAPP ICAM1 LAG3 LCN2 MMP3 NEDD4 NGFR NPY NPC1 SEPTIN4 PTPA MAPK3 KLK6 PSEN1 REN CX3CL1 CXCL12 SKP1 SYP
TCF3 PRDX2 TFRC VCP TRPV1 XBP1 PICALM CDK5R1 PHOX2B GSTO1 GDF15 DNAJB6 AKR1A1 OGA PLK2 SV2C SNHG1 DNM3 RHOT1 SLC2A9 NIF3L1 ZNF746 LINGO2 DNAJB1P1 RLS1
NEAT1 MALAT1 MIR205 MIR34A MIR4697 ACP3 ADH1B ADH1C AGT AGTR1 ALB APAF1 APEX1 APRT FAS BMAL1 ASAH1 AVP CALCA CASP1 CD38 CDKN2A CDKN2D CHRM3 CLU
CTSL CX3CR1 CYP2B6 DCTN1 DNMT1 MARK2 EPHB2 F2 FKBP1AP1 FKBP1AP2 FKBP1AP3 FKBP1AP4 FKBP4 FOXO1 FTL GAP43 GLUD2 GPX4 GRIA2 GRIN2D GRM2 HMOX2 FOXA2 IL1RN IL4
IL18 IREB2 LAMP1 LDLR LGALS4 LSAMP CYP4F3 MEFV MFAP1 NDUFV2 NEDD9 NRF1 NRGN OGDH OGG1 P2RX3 PEBP1 PCNA PDE4A PDYN CFP PIN1 PNOC SEPTIN5 PON2
PPARA PPARD PRKAA1 PRKAA2 PRKAB1 PRKAR2A PRKD1 PSMC4 PVALB RAB1A RAC1 MOK ATXN8OS SGCA SIAH1 SKIL SMN1 SMN2 SST TFR2 TIMP2 TRPC1 TSC2 UBB UCP2
VCAM1 VDAC1 VIPR2 WNT1 YWHAZ NR1I2 SEMA5A ATG12 MSC PPIG ATG5 BAG3 TOMM20 KEAP1 LRPPRC TRAP1 RAB10 FAF1 PSIP1 SBNO2 NCS1 MACF1 LRP10 PTPN22 NOX1
VPS41 COQ2 SGSM3 SLC40A1 PRRX2 DCDC2 ISYNA1 TLR9 SBNO1 USP40 PARL RTN4R RIC3 HSD3B7 DNAJC5 TMEM163 MAP1LC3B PROKR2 PACRG MIR195 MIR19B1 MIR200A MIR29C MIR135B WASH6P
HOTAIR WASHC1 PINK1-AS ACACA ADCYAP1R1 ADH4 AHR AKR1B1 ALOX5 APOB APOD KLK3 ARSA ASCL1 ATM ATOX1 ATP1A3 BAG1 BAX HCN2 BNIP3L CACNA1A CAPN1 CAST CBS
CCKAR CD19 CEBPB CTSC CHAT CHRNA5 CLK1 COL11A2 COL17A1 COX8A ATF2 CRY1 CSF3 CYP3A4 CD55 DAPK1 DDIT3 DNMT3B DPEP1 DPP4 DPYSL2 DRD5 TOR1A E2F1 EGF
EGR1 ELAVL2 ERG F2R F9 FAAH FCGR3A FOXO3 FOSL2 FXN AFF2 FTH1 GAD2 GALC GC OPN1MW CBLIF GLB1 GLUL GPX7 NR3C1 GRP PDIA3 HCLS1 NRG1
HK1 HK2 HLA-C NR4A1 FOXA1 HOXD13 HRES1 HTC2 HTR1B IDE IDUA IL2RA IL2RB IL7 IL13RA1 ISG20 ITGAM KCNJ6 KDR KRT7 LBP LGALS1 LGALS3 LIFR MEF2C
MFGE8 MIF CD200 MRC1 MTR MSRA MT-CYB MT-ND1 MT-ND2 MT-ND5 MTRR NUCLEOLIN NDUFA1 NDUFA2 NDUFS3 NDUFS4 NEFM NFKB1 NHS NOS3 NT5E NTRK2 NUCB2 GPR143 OPRL1
P2RX1 P2RX4 P2RX5 P2RY1 P2RY2 PCP4 PDC PLA2G1B PLD2 PLXNA2 POLB POMC POU2F1 PPID MAPK10 PSAP PSEN2 PSMB8 PTBP1 PTPRC RBM3 RENBP RFC1 TRIM27 RNASE1
RNASE4 SCD CCL5 SGTA SHMT1 SHMT2 SI ST3GAL2 SLC8A1 SLC16A1 SLC18A3 SLC22A1 SMARCA1 SNAP25 SNRNP70 SNRPF SOAT1 SOD3 SP1 SPG7 SPP1 SRY TAL1 TCOF1 TGFB2
TGM2 TIMP3 TLN1 TNFRSF1B TRAF2 TRH TTR TXN UBE2L3 UCHL3 USP1 VIM XIST ZNF184 RAB7A NELFE AXIN2 H3C1 H3C4 H3C3 H3C6 H3C11 H3C8 H3C12 H3C10
H3C2 KHSRP PDE8B B3GALT4 RIPK1 SPHK1 EIF2B3 H3C7 MGAM STBD1 NOL3 P2RX6 MAP3K13 XPR1 MFHAS1 GPR55 KLF4 HOMER1 ROCK2 SLC25A27 VPS26A HDAC4 ATG13 BMS1 USP15
HDAC6 PPIF ATP6AP2 RNF41 ABCA7 FST ARL6IP5 TXNIP NES PRSS21 TMED10 RAB32 RIPK3 HRH3 CHP1 MGLL NLRP1 P2RX2 TRIM32 HMGXB3 MPRIP ARC SRRM2 CD2AP BACE1
FBXO8 RNF11 SIGLEC7 MCAT RMC1 TAS2R13 TRAT1 GAL MZB1 SCLY IL23A SELENOT SHC3 GPR88 EGLN1 TMEM106B TMED9 TRPM7 CISD1 DNAJC12 SLC17A6 SEMA6A TRIB3 HIVEP3 NEUROG2
NOD2 FBRS HS1BP3 DDRGK1 SLC52A2 PANK2 TET1 COASY NDFIP1 RNF146 C19orf12 SESN2 PPP1R1B SYVN1 ATAD1 MIDN DNER FTMT OPN4 TXNRD3 CARD16 TPH2 CD200R1 SESN3 PWAR1
PLB1 MTIF3 ANKK1 PGP RAB7B HCAR2 ERCC6L2 MIR126 MIR132 MIR137 MIR185 MIR204 MIR21 MIR212 MIR22 MIR223 MIR27A MIR29A MIR326 BDNF-AS MIR494 MIR505 UCA1 MIR563 OPN1MW2
P2RX5-TAX1BP3 MIR4519 OPN1MW3 MTCO2P12 LINC02605 H3P13 ABCA1 AOC1 ASIC2 ACO1 ACO2 ADA ADAM10 ADORA1 TLE5 APLNR ALAD AMFR BIN1 ANGPT1 ANGPT2 ANK1 ANK2 ANXA5 APBB1
APC XIAP APOC3 AQP1 AQP9 AR ARF3 ARG1 ARR3 ARRB1 ASIP GET3 ATP5F1B ATP7A ATR ADGRB1 BCL2L1 BCR CFB BGLAP BMI1 BMP2 BMX DST BRAF
KLF9 C1R C4A C4B CA2 CA12 CALB2 CALCR CALD1 CALR CASP6 CASP7 CASP8 CASR CAV2 RUNX1 CCKBR CCND3 CD14 CD28 CD34 CD36 CD44 CD47 CD59
CD69 CDA CDK1 CDC42 CDK6 CDKN1A CDKN1B CEL CHI3L1 CHIT1 CHRNB3 CHRNB4 CLN3 CMA1 CCR3 CCR5 CCR7 ABCC2 CNGA1 CNTF KLF6 CPOX CRAT CRY2 CRYAB
CSF1 CSF1R CSNK1D CTNS CTRL CTSK CTSZ CXADR CYC1 CYLD CYP1B1 CYP2C19 CYP2C9 CYP3A5 CYP27B1 DAPK3 DAXX DBI DCC DCN TIMM8A DLD DMPK DOCK3 ATN1
DUSP2 DUSP8 DVL1 EEF1A1 EEF2 MEGF8 EGFR EHHADH EIF2B1 EIF4A2 EIF4E EIF4EBP1 ELAVL1 ELF4 ENDOG EPHX1 EPHX2 EPO EPRS1 ERBB2 ERBB3 ERN1 ESRRG MECOM EZH2
F2RL1 F12 FASN FCGR2B FCGR3B FDXR GPC4 FGF1 FGF8 FGF9 FGF13 FGG FKBP1B FKBP2 FKBP3 FKBP5 FLNB FN1 FPR2 FMR1 GAST G6PD GABBR1 B4GALNT1 GALNS
GATA2 GDF1 GFPT1 GHR GHSR GJB1 GJB2 GLI1 GLI2 GLS GLUD1 GNAL GNAQ GPR3 GPR6 UTS2R GPR17 MCHR1 GPER1 FFAR1 GRIK3 GRIN1 GRIN2C GRM3 GRM8
GSPT1 GSR GTF2H4 HSD17B10 HAS2 HCRTR1 HDAC1 HDAC2 HEXA HLA-A HLA-B HLA-DQB1 HLF HNF4A HNRNPA1 TLX2 HPD HSPA1B HSPA1L HSPB1 HSPB2 HTR6 IFNAR1 IGHG3 IKBKB
IL9 IL13 ITGB2 ITPR1 ITPR3 JUP KCNA5 KCNMA1 KIF2A KLK2 KNG1 KLC1 KRT10 KRT31 L1CAM LAD1 LAMB2 RPSA LCN1 LIF LIG4 LPA LPO LRP1 LRP6
LRPAP1 LTA LTF CD180 MAP1B MAP6 MARK1 MAS1 MATN3 MBP MCL1 DNAJB9 MAP3K3 RAB8A MGMT MICD MIP MAP3K11 KMT2A AFF1 AFDN NR3C2 MME MMP1 MMP2
MMP7 MMP8 MOG MSX1 MT1A MT1B MT1E MT2A MT3 NUDT1 MTHFD1 MTNR1B MTTP MT-TL1 MTX1 MYC MYCN MYD88 MYL4 MYOC NAGLU NBL1 NUBP1 NDN NEDD8
NEFH NEK1 NFE2 NFE2L1 NFKB2 NFKBIA NKTR NOTCH2 NOTCH4 NPAS2 NPM1 NPPA NPPB NPPC NPTX2 NTF4 NTRK1 NUCB1 OMP OPA1 OPRM1 P2RY6 P4HB PRDX1 PAH
SERPINE1 PAK1 REG3A PAWR PAX4 SERPINA5 PCMT1 PCNT PDB1 PDCD2 PDE7A PDE1B PDHA1 PDPK1 POLA1 PECAM1 SERPINF1 PER1 PGK1 PHB1 SLC25A3 PHF1 SERPINA1 PIGC PIK3C2B
PITX2 PKD1 PLAG1 PLD1 PLG PLEK SERPINF2 PLK1 FXYD1 PRRX1 PNMT PODXL POU5F1 MED1 PPBP PPP1R1A PPP2R2B PPP4C PPP3R1 PPY PRKACA PRKACB PRKAR1A PRKAR1B PRKCD
PRKCG MAP2K2 MAP2K6 MAP2K7 PRL PROC PROP1 PROS1 LGMN PRSS2 KLK7 HTRA1 PSG5 PSMA2 PSMB9 PSMC1 PSMD11 TAS2R38 PTGER2 PTGER4 PTH QSOX1 PTPN6 PTPRA PTX3
QDPR RAB3B RAB6A RAD51 RAD51B RAN RAP1B RAP2B RB1 REL RGS2 RGS4 RGS10 RHEB RING1 RNH1 RNY1 ROCK1 RPL32 RPS6 RPS6KB1 RRAS RTN1 RXRA S100A9
S100A10 SALL1 SAT1 SATB1 SCN1A SCN8A SCN9A CCL3 SEL1L SELE SELENOP SGK1 SHH SLC1A1 SLC1A6 SLC2A1 SLC2A4 SLC6A8 SLC6A11 SLC6A13 SLC7A1 SLC8A3 SLC11A1 SLC19A1 SLC20A2
SLC22A5 SMPD2 SMS SORL1 SOX2 SPN SPTBN1 ST13 STAT1 STAT4 STIM1 CDKL5 STXBP1 ABCC8 ADAM17 TACR1 TAF1 TAP1 CNTN2 DYNLT3 TEF TMBIM6 TF TFDP2 THAS
THBS1 THOP1 TIAL1 TIMP1 TKT TM7SF2 TPT1 CRISP2 NR2C1 HSP90B1 TRAF6 TRPC6 PHLDA2 TST TUBA4A TUFM TNFRSF4 TXNRD1 TYMS TYROBP UBE2V1 UBE3A UBTF UCN UCP1
UMOD UQCRFS1 UQCRH VGF VHL VIP VIPR1 VSNL1 WAS WFS1 WNT5A XK XRCC1 XRCC3 YWHAG YWHAH CNBP ZSCAN21 MAP3K12 PRDM2 LRP8 TUBA1A ST8SIA4 LAP CSRP3
FGF23 SLC7A5 SLC14A2 MLRL SYN3 GTPBP6 AXIN1 FZD4 NR0B2 NCK2 CUL1 DGKD CHST1 LGR5 PDXK CASK PRKRA USO1 PSMG1 TP63 HSD17B6 EIF3A PEA15 SNX3 TNFRSF14
FADD SNAP23 RGS9 FGF18 CCN6 ASAP2 FUBP1 EIF2B4 EIF2B2 EIF2S2 ENDOU MBD2 USP13 HSPB3 PGLYRP1 SOCS3 ERDA1 PIAS2 USP10 AIFM1 OSMR SLC16A7 SLC33A1 VAPB GPR37L1
TAOK2 LONP1 KL ADIPOQ COX5A SH3BP5 MAPK8IP1 TBX4 NPEPPS TMEM59 PTGES ISG15 HERPUD1 SART3 HDAC9 SETD1A CLSTN3 PHACTR2 PIEZO1 HEPH PSMD6 SV2B SRGAP3 RBM19 NCAPD2
SEC16A USP3 MVP NR1I3 SRA1 BCL2L11 ABCB6 PTPRU PQBP1 TRIM10 G3BP1 WASF2 TRIM13 EIF1 STX6 CALCOCO2 SPRY1 STUB1 DNAJA2 DLEU1 CCL26 NPM3 NDRG1 SPAG11B UBAC1
NXF1 CIB1 PROCR ARFGEF1 NPC2 SCGN TRIM3 YKT6 PTGES3 GJB6 CPLX1 PPP1R17 PPP1R13L MRPS30 JTB PNPLA6 SUGT1 PAPOLA RALBP1 PRDX3 COPS5 IMMT RAB35 STMN2 RER1
SLC2A6 PTGDR2 COPE ECD FKBP9 PDAP1 TUSC2 GABARAP GABARAPL2 RRAS2 DLGAP4 RPH3A SEPHS1 FAIM2 TNIK SMG1 SARM1 CUL9 KDM6B ACSBG1 SATB2 NEDD4L ZNF629 NCSTN DICER1
SIRT5 TPSD1 ATP1B4 ABCA5 TRAM1 ZFYVE26 SEC14L2 LPAR3 PDSS1 OPN3 MKRN2 LDOC1 PPP1R15A SLC7A11 PPIL2 MAFF ATXN10 NOCT ARIH1 TPSG1 PRDX5 BACE2 PART1 GORASP2 FBXO2
FBXO9 CHORDC1 SEC22A ATP2C1 ACAD8 B3GAT1 CACNG5 CACYBP PDE7B AGO2 GPR78 SIT1 RBMS3 TOX3 MAT2B TOR2A GIT1 ACAD9 FLVCR1 MCTS1 DBNL HIPK2 SETD2 SCG3 PYCARD
TBK1 USP25 EEF2K HOOK2 DPP7 PSAT1 UBQLN2 UBQLN1 SLC39A2 OBP2A VSX1 NOX4 ASAP1 SOST TMED7 ST8SIA3 NMD3 POLR1D TFB1M TRIM17 TRAPPC4 HSD17B7 SIRT7 RAB6B PPIL1
FKBP7 NUB1 TRAPPC2L VPS29 WWOX INPP5K IL17D PANK1 PPIL3 IMMTP1 H2BC12L TREM1 WNT4 FBXO42 UGT1A9 MARCHF5 NDE1 ANKHD1 HEATR3 ATG16L1 OXR1 THAP1 MTPAP MAP1S RCBTB1
ADI1 QRSL1 FBXW7 CHDH YOD1 TRPV6 GPRC5D SAGE1 SMPD3 SOX6 AMBRA1 ARFGAP1 MBD5 VPS11 PSENEN GPRC5C MYO5C MYDGF ZNF253 CTNNBL1 NPDC1 TCIM PNO1 PAK6 BMAL2
RGMA CASS4 TIGAR PGLYRP4 PELI1 ANKRD50 VN1R1 MCOLN1 CYP20A1 NDRG2 PPM1H ZNF512B NLN XPO5 GPR158 NUFIP2 NCEH1 SH3RF1 USP37 CWC22 GBA2 HAMP LSM2 DLGAP3 SNX6
ACE2 LGR6 HAPLN2 PROK2 FKBP10 NEUROD6 ANO3 TNMD SLC39A8 TINAGL1 XYLT2 TFB2M MS4A6A HIF3A CSMD1 PDIA2 RAPH1 DUSP26 ASPSCR1 FA2H DHRS11 BRCC3 FSD1 FYCO1 PAGR1
TIPE2 MCPH1 NEIL1 RTL10 LIN28A PEAK1 DHDDS ELOVL7 SLC8B1 TNKS2 ZNF436 TAS1R2 RAB1B SLC25A28 APH1B TLCD3B FSD1L KREMEN1 DTNBP1 MINDY4 ATP13A4 MAK16 MAP1LC3A ZGPAT EBPL
SPZ1 USP30 PTPN5 ORAI1 PPIL4 DNAJC14 CHRFAM7A MCU IL33 TRIM41 PLXNA4 DEPDC7 MTDH PRDM6 CADPS2 TGS1 NACC1 TRIM9 PGLYRP2 PGLYRP3 NUS1 RAB3IP MRGPRX3 MRGPRX4 EXOSC6
MTFMT GPR139 GNPDA2 GPR151 PXDNL SIRPA STK35 CACUL1 ZFP90 ZNF569 GLIS1 PDIK1L FBXO41 SHOC1 FSIP1 TMPRSS6 OXER1 DDX53 RHOV ARID2 MLKL CDCP2 PRSS55 TPCN2 ZUP1
GPRC6A IL27 LCLAT1 EBF3 PHYHD1 GK5 GPX6 MRGPRX1 SELENOH OR10A4 LYPD5 ZNF763 FBXW12 PPIL6 TMED10P1 RSPO2 CPP GOLGA6A NANOS3 HSD17B13 PFN3 SEPTIN14 AMIGO2 HCN1 TICAM2
NDUFS7 PEDS1 PEDS1-UBE2V1 UOX HSP90AB2P MIRLET7D MIR100 MIR107 MIR134 MIR142 MIR144 MIR15B MIR181A2 MIR183 MIR190A MIR19A MIR214 MIR217 MIR222 MIR27B MIR30A MIR30C1 MIR30C2 MIR30E MIR320A
MIR34C MIR96 VN1R17P GPR166P MIR148B MIR324 MIR331 MIR335 MIR342 PLF MIR425 FBXO48 MIR410 MIR520D MIR486-1 POU5F1P3 POU5F1P4 CCDC154 NORAD LINC00273 CXADRP1 SPAG11A OCM MIR545 MIR542
PARK12 MIR561 MIR579 MIR590 MIR599 MIR613 MIR625 MIR626 MIR634 ATXN8 POTEF PLIN4 MIR671 VTRNA2-1 MIR543 MUPP CD24 MIR1224 MFT2 TIMM23 C4B_2 TMED7-TICAM2 MIR3143 MICOS10-NBL1 MIR4639
ERVW-4 PGR-AS1 UCHL1-DT KLRK1-AS1 MIR8061 LOC102724334 LOC102724560 HAGLROS TP53COR1 APOA1-AS SNHG14 SIRT1-AS BUB1B-PAK6 LOC110366354 LOC110806262 H3P17 H3P42
